Dental Pulp Stem cell:Dental Pulp
Homo sapiens, Enrichr library CellMarker Augmented 2021

Set type: marker genes of a cell type
Resource: http://biocc.hrbmu.edu.cn/CellMarker/

Genes (9):
ITGB1, NT5E, PTPRC, THY1, OR13C4, IMMT, CD44, ENG, ALDH1A1
